# thrombocytosis

Organism: Homo sapiens
Source: Harmonizome dataset DISEASES Text-mining Gene-Disease Association Evidence Scores
Set type: disease
Association: gene-disease associations from automated text-mining of biomedical literature
Measurement: association by text-mining

A myeloma and blood platelet disease that is characterized by the presence of high platelet counts in the blood. (Human Disease Ontology, DOID_2228)

Genes (187):
JAK2 THPO MPL CD177 TET2 RARS1 ASXL1 IL6 CALR BCR CD34 CRP ZNF77 PF4 PPBP VWF IFNA1 JAK1 SERPINC1 NFE2 F2 IL3 ABL1 ITGB3 PDGFRB
EPOR ALPG ALPP ALPL PROS1 F5 SH2B3 IFNA2 F8 F3 FIP1L1 EPO RPS14 PDGFRA EZH2 IDH1 SELP TYK2 KANK1 ITGA2B FTH1 FTL CSF2 IDH2 SF3B1
AGO2 FGFR1 GARRE1 THBD IL11 SETD2 SMIM3 PPP1R16B ELN IL1B WDR43 NAAA STAT3 PLG FEN1 SOCS2 MPO EZH1 SOX30 SOCS3 GARS1 GP1BA RABGGTA SRSF2 ALB
CSF3R GPX8 DNMT3A JAK3 PTH CD33 CCDC110 TGFB1 LGALS12 ITGAM VAV1 RUBCNL CARD6 FLT3 HAMP IMPA1 CBL CD79A CSRP2 CD36 SUZ12 GGT1 ENOSF1 VEGFA SERPINF2
BCL2L1 CD63 IL6R TYMP DEFA4 MLLT3 ZC3H13 PGK1 NFIB MYSM1 CD7 IKZF1 SERINC5 RUNX1 HSD17B12 MIR190A SLC14A1 HP SLC14A2 HPR ZNF165 EVPL RABEP1 PIGA PTGS1
LILRB2 SCARB2 GBP2 PLAT ZFPM1 ETV6 CD59 NF1 SSBP2 ANXA5 SERPINE1 MIR145 IL1RN MAFG AR ACHE ABCG4 GAS2 SCARB1 MAFF IDS PAWR G6PD GPS2 ITGB5
CD40LG JARID2 SCNN1G DKK3 IL1A CAPRIN2 HAUS3 AKT1 RNF19B TNF CD164 CXCL12 GIT2 FPR1 TP53 DAAM1 BMP10 SESN2 HDAC9 ITPA AFP TIE1 TAGAP MTHFR HAGH
CDK13 BAP1 SETBP1 FMN2 LIN7A U2AF1 TBXA2R ETHE1 LIN9 LDHC IL2 DLK1
